# intestine (part 5 of 9)

Organism: Caenorhabditis elegans
Source: WormBase anatomy annotations
Further genes annotated only to more specific terms: 619

A chain of very large cuboidal cells forming a wide central lumen in which food arrives from the posterior pharynx, is digested, and from which waste products proceed to the rectum.  Intestinal rings form in groups of two and four cells surrounding the common lumen; thus the epithelium is only one cell deep at any point, with neighboring cells firmly secured to their neighbors by apical adherens junctions.  These cells have very large nuclei and many large vacuoles, yolk granules, and other inclusions; the latter increase in number and electron density as the animal ages.

Genes expressed here, continued:
- dmd-7: WBPaper00029055 | enriched, WBPaper00040985
- hlh-30: WBPaper00006525; WBPaper00045314 | enriched, WBPaper00029359; WBPaper00051245
- nhr-273: enriched, WBPaper00037950; WBPaper00046338; WBPaper00050990; 1 more
- C14C6.2: enriched, WBPaper00026980; WBPaper00037950; WBPaper00049334; 1 more
- add-1: WBPaper00006525; WBPaper00040733 | enriched, WBPaper00051039; WBPaper00051245
- vps-35: WBPaper00027192
- rcs-1: WBPaper00059442 | enriched, WBPaper00037950; WBPaper00051039; WBPaper00065841
- Y22D7AL.15: enriched, WBPaper00037950; WBPaper00049334; WBPaper00051039; 1 more
- gana-1: WBPaper00006525; WBPaper00024995 | enriched, WBPaper00037950
- nhr-178: WBPaper00048645 | partial, WBPaper00029055
- sysm-1: WBPaper00035315; WBPaper00056443 | enriched, WBPaper00037950; WBPaper00040985; WBPaper00049334; 4 more
- gst-4: WBPaper00041413; WBPaper00046395; WBPaper00048645 | enriched, WBPaper00026980; WBPaper00051039; WBPaper00061340
- C18H9.6: enriched, WBPaper00026980; WBPaper00037950; WBPaper00049334; 3 more
- mce-1: WBPaper00026980; WBPaper00038444 | enriched, WBPaper00026980
- pgph-3: WBPaper00006525 | enriched, WBPaper00029359; WBPaper00061340
- nhr-121: enriched, WBPaper00037950; WBPaper00046338; WBPaper00050990
- vem-1: enriched, WBPaper00026980 | uncertain, WBPaper00024484
- sox-4: enriched, WBPaper00026980; WBPaper00037950; WBPaper00046338
- B0281.3: enriched, WBPaper00037950; WBPaper00049334; WBPaper00050990; 1 more
- cbs-1: WBPaper00006525; WBPaper00040626 | enriched, WBPaper00026980; WBPaper00029359
- gcs-1: WBPaper00006024
- D2007.2: WBPaper00006525 | enriched, WBPaper00029359; WBPaper00040985
- fbxa-105: enriched, WBPaper00026980; WBPaper00037950; WBPaper00049334; 2 more
- dhs-2: enriched, WBPaper00037950; WBPaper00049334; WBPaper00051039; 1 more
- pign-1: WBPaper00050531 | enriched, WBPaper00050990
- sid-3: WBPaper00041467; WBPaper00044287
- C50D2.6: enriched, WBPaper00040985; WBPaper00049334; WBPaper00050990
- F53C11.1: enriched, WBPaper00037950; WBPaper00049334; WBPaper00051039; 1 more
- F39G3.5: enriched, WBPaper00026980; WBPaper00037950; WBPaper00040985; 3 more
- W02H5.8: WBPaper00006525 | enriched, WBPaper00061340
- K07C11.7: enriched, WBPaper00026980; WBPaper00051039; WBPaper00051245
- num-1: WBPaper00031894 | partial, WBPaper00004638
- srp-2: partial, WBPaper00006476
- sago-2: WBPaper00065028 | enriched, WBPaper00026980; WBPaper00050990; WBPaper00051039; 1 more
- B0507.3 (Extensin-like;Mediator of RNA polymerase II transcription subunit 15): enriched, WBPaper00037950; WBPaper00040985; WBPaper00061340
- lsy-22: WBPaper00029109 | enriched, WBPaper00026980
- lys-2: enriched, WBPaper00026980; WBPaper00028802; WBPaper00037950; 5 more
- rft-2: WBPaper00046793
- aex-6: WBPaper00027193 | enriched, WBPaper00026980
- C01G6.4 (RING-type domain-containing protein): WBPaper00030839 | enriched, WBPaper00040985
- ntr-1: WBPaper00041684
- rpl-31: WBPaper00006525 | enriched, WBPaper00026980; WBPaper00029359
- cyp-33C2 (CYtochrome P450 family): WBPaper00031939
- dyf-11: WBPaper00006525; WBPaper00031375
- nrf-6: WBPaper00003655 | enriched, WBPaper00037950; WBPaper00051039; WBPaper00061340
- xpf-1: WBPaper00006525; WBPaper00060873 | enriched, WBPaper00029359
- eif-1: WBPaper00006525; WBPaper00037125 | enriched, WBPaper00026980
- ilys-1: WBPaper00049981
- pals-25: WBPaper00064532 | enriched, WBPaper00026980
- cyn-4: WBPaper00024263
- gcsh-1: enriched, WBPaper00037950; WBPaper00049334; WBPaper00050990; 1 more
- ugt-54: enriched, WBPaper00037950; WBPaper00049334; WBPaper00050990; 2 more
- asah-1: WBPaper00006525; WBPaper00026980 | enriched, WBPaper00026980; WBPaper00028802; WBPaper00029359; 4 more | partial, WBPaper00065849
- cpr-3: WBPaper00006525 | enriched, WBPaper00026980; WBPaper00037950; WBPaper00050990; 2 more
- clec-49 (C-type lectin domain-containing protein): enriched, WBPaper00026980; WBPaper00037950; WBPaper00051039; 1 more
- skr-3: WBPaper00005128 | enriched, WBPaper00026980
- ins-7: WBPaper00041975 | enriched, WBPaper00026980; WBPaper00037950; WBPaper00049334 | partial, WBPaper00031230; WBPaper00042184; WBPaper00045617
- Y51H4A.5: enriched, WBPaper00037950; WBPaper00049334; WBPaper00050990; 1 more
- abhd-3.2: enriched, WBPaper00037950; WBPaper00040985; WBPaper00050990; 1 more
- nhr-246 (CHK kinase-like domain-containing protein): WBPaper00056939 | enriched, WBPaper00061340
- ric-19: WBPaper00048469 | enriched, WBPaper00050990
- lact-4 (Beta-lactamase-related domain-containing protein): enriched, WBPaper00026980; WBPaper00037950; WBPaper00049334; 1 more
- srr-2: enriched, WBPaper00050990 | partial, WBPaper00053510
- attf-4: WBPaper00041419 | enriched, WBPaper00026980
- let-502: WBPaper00006525; WBPaper00006149 | enriched, WBPaper00029359
- mfap-1: WBPaper00041328
- T02B11.8: enriched, WBPaper00037950; WBPaper00049334; WBPaper00051039; 1 more
- R07B7.6: enriched, WBPaper00026980; WBPaper00037950; WBPaper00049334; 1 more
- smf-3: WBPaper00006525; WBPaper00035485 | enriched, WBPaper00029359; WBPaper00037950; WBPaper00049334; 2 more
- vms-1: WBPaper00037927
- M01G12.9: enriched, WBPaper00037950; WBPaper00050990; WBPaper00051039; 1 more
- try-3: enriched, WBPaper00037950; WBPaper00050990; WBPaper00051039; 1 more
- nipi-3: WBPaper00006525; WBPaper00031666; WBPaper00050514
- clec-35: enriched, WBPaper00026980; WBPaper00037950; WBPaper00049334; 1 more
- imp-1: WBPaper00006525; WBPaper00025129
- akt-1: WBPaper00003173; WBPaper00059121
- aagr-2: enriched, WBPaper00051039; WBPaper00061340; WBPaper00065841
- tap-1: WBPaper00006525; WBPaper00026667 | enriched, WBPaper00051039
- Y58A7A.4: partial, WBPaper00027104
- ccch-3: WBPaper00029055 | enriched, WBPaper00050990
- asp-12: enriched, WBPaper00026980; WBPaper00037950; WBPaper00050990; 1 more
- shl-1: WBPaper00006525; WBPaper00028359 | enriched, WBPaper00050990
- fat-1: WBPaper00044659
- pssy-1: WBPaper00006525 | enriched, WBPaper00026980; WBPaper00029359; WBPaper00050990; 1 more
- Y47G6A.7: WBPaper00006525 | enriched, WBPaper00046338; WBPaper00051039
- cas-1: WBPaper00041203
- mct-6: WBPaper00006525 | enriched, WBPaper00029359; WBPaper00040985
- lec-8: WBPaper00005382 | enriched, WBPaper00026980; WBPaper00049334; WBPaper00051039; 3 more | partial, WBPaper00034766
- csnk-1: WBPaper00065304
- flcn-1: WBPaper00042236 | enriched, WBPaper00040985
- nhr-57: WBPaper00003754; WBPaper00029055 | enriched, WBPaper00046338
- nas-16: partial, WBPaper00035910
- C29F7.3: WBPaper00005281; WBPaper00035098 | enriched, WBPaper00026980; WBPaper00037950; WBPaper00051039
- elo-1: WBPaper00006525 | enriched, WBPaper00026980; WBPaper00029359; WBPaper00040985
- acbp-1: WBPaper00038378 | enriched, WBPaper00026980; WBPaper00037950; WBPaper00061651
- nhr-177: enriched, WBPaper00046338; WBPaper00051039
- frh-1: WBPaper00028282 | enriched, WBPaper00026980; WBPaper00037950
- hrg-1: WBPaper00031703; WBPaper00037674; WBPaper00040536 | enriched, WBPaper00028802; WBPaper00037950; WBPaper00040985; 1 more
- asp-6: WBPaper00028758 | enriched, WBPaper00037950; WBPaper00051039; WBPaper00051245; 2 more
- F16F9.4: enriched, WBPaper00037950; WBPaper00040985; WBPaper00050990; 1 more
- nhr-207: WBPaper00036257 | enriched, WBPaper00050990
- F59B1.2: enriched, WBPaper00026980; WBPaper00037950; WBPaper00049334; 2 more
- jun-1: WBPaper00042262 | enriched, WBPaper00026980 | uncertain, WBPaper00042262
- fat-3: WBPaper00005757 | enriched, WBPaper00026980; WBPaper00037950; WBPaper00051039
- clec-53: WBPaper00042074 | enriched, WBPaper00037950; WBPaper00051039
- mig-17: WBPaper00029367
- nhr-35: WBPaper00027683; WBPaper00029055 | enriched, WBPaper00046338
- F54F2.9: WBPaper00029055 | enriched, WBPaper00046338
- pigv-1: WBPaper00046712
- ppat-1: enriched, WBPaper00051039; WBPaper00051245; WBPaper00065841 | partial, WBPaper00006525
- epg-5 (Ectopic P granules protein 5): WBPaper00036384; WBPaper00056905 | enriched, WBPaper00050990
- nhr-156 (Nuclear Hormone Receptor family): WBPaper00029055 | enriched, WBPaper00046338; WBPaper00049334
- elo-6: WBPaper00024532; WBPaper00026980 | enriched, WBPaper00026980; WBPaper00028802; WBPaper00029359; 4 more
- nac-2: WBPaper00006504 | enriched, WBPaper00051039
- rpoa-2: enriched, WBPaper00037950 | partial, WBPaper00006525
- cysl-1: WBPaper00040881 | enriched, WBPaper00026980
- nanp-1: WBPaper00025141; WBPaper00030839 | enriched, WBPaper00029359
- lipl-4: WBPaper00032310; WBPaper00040180 | enriched, WBPaper00050990
- calu-1: WBPaper00006525; WBPaper00035135 | enriched, WBPaper00026980; WBPaper00029359; WBPaper00051039
- ceh-20: WBPaper00029055 | partial, WBPaper00035102
- aip-1: WBPaper00049177 | enriched, WBPaper00026980
- gsa-1: WBPaper00002824 | enriched, WBPaper00051039 | uncertain, WBPaper00002864
- mai-2: WBPaper00006525; WBPaper00052941 | enriched, WBPaper00026980; WBPaper00029359
- C27F2.7: WBPaper00044381
- acox-1.2: WBPaper00006525 | enriched, WBPaper00029359; WBPaper00049334; WBPaper00051039
- paqr-1: WBPaper00006525; WBPaper00039827; WBPaper00060060
- lys-3: enriched, WBPaper00040985; WBPaper00050990; WBPaper00065841
- ugt-4: enriched, WBPaper00037950; WBPaper00050990; WBPaper00051039; 1 more
- C14A4.7: enriched, WBPaper00037950; WBPaper00050990; WBPaper00051039; 1 more
- cav-2: WBPaper00006525; WBPaper00046406 | enriched, WBPaper00037950
- nlp-36: WBPaper00037695 | enriched, WBPaper00026980; WBPaper00037950; WBPaper00065841
- T12B3.3: enriched, WBPaper00026980; WBPaper00037950; WBPaper00040985; 2 more
- aex-4: WBPaper00032261 | enriched, WBPaper00026980; WBPaper00051039; WBPaper00065841
- his-41: WBPaper00006525 | enriched, WBPaper00040985; WBPaper00051039
- mon-2: WBPaper00062293
- cdf-2: WBPaper00033166; WBPaper00041456 | enriched, WBPaper00037950; WBPaper00050990; WBPaper00051039; 2 more
- acs-11: WBPaper00005281 | enriched, WBPaper00037950
- lst-5: enriched, WBPaper00046338; WBPaper00049334; WBPaper00051039
- fbxa-60: enriched, WBPaper00026980; WBPaper00037950; WBPaper00049334; 2 more
- klp-20: WBPaper00006525 | enriched, WBPaper00029359 | partial, WBPaper00006525
- R10H10.3: enriched, WBPaper00026980; WBPaper00037950; WBPaper00049334; 3 more
- abt-4: WBPaper00006525 | enriched, WBPaper00050990; WBPaper00051039; WBPaper00065841
- clec-41: WBPaper00061236 | enriched, WBPaper00037950; WBPaper00049334; WBPaper00051039; 1 more
- pyp-1 (Inorganic pyrophosphatase 1): WBPaper00031169 | enriched, WBPaper00026980
- arf-5: WBPaper00024631
- prx-6: WBPaper00006525 | enriched, WBPaper00026980; WBPaper00037950; WBPaper00040985; 2 more
- clc-14: enriched, WBPaper00037950; WBPaper00050990; WBPaper00051039; 1 more
- amx-2: WBPaper00046811; WBPaper00050796 | enriched, WBPaper00050990
- egl-43: WBPaper00030769 | enriched, WBPaper00050990
- cest-2.2: WBPaper00060499; WBPaper00062625 | enriched, WBPaper00037950; WBPaper00049334; WBPaper00050990; 1 more
- F42A10.7: enriched, WBPaper00026980; WBPaper00037950; WBPaper00040985; 1 more
- sphk-1: WBPaper00041106; WBPaper00041824
- plr-1: WBPaper00046126 | enriched, WBPaper00040985
- nefr-1: uncertain, WBPaper00058719
- metr-1 (putative methionine synthase): WBPaper00006525 | enriched, WBPaper00026980; WBPaper00037950; WBPaper00040985
- klf-1: WBPaper00032071
- dab-1: WBPaper00006219
- EGAP9.3 (L-Fucosyltransferase): enriched, WBPaper00040985; WBPaper00051039; WBPaper00061340
- T02C5.1 (TNFR-Cys domain-containing protein): enriched, WBPaper00026980; WBPaper00037950; WBPaper00040985; 4 more
- ceh-37: WBPaper00006146; WBPaper00029055 | enriched, WBPaper00026980; WBPaper00029359; WBPaper00037950; 3 more
- pqn-25: WBPaper00041256
- pes-9: WBPaper00006525 | enriched, WBPaper00026980; WBPaper00029359; WBPaper00037950; 1 more
- smc-4: WBPaper00006525 | enriched, WBPaper00026980; WBPaper00029359
- pqn-89: enriched, WBPaper00037950; WBPaper00040985; WBPaper00051039; 1 more
- Y39G8B.9: enriched, WBPaper00049334; WBPaper00051039; WBPaper00061651
- Y46G5A.20: enriched, WBPaper00037950; WBPaper00040985; WBPaper00050990; 1 more
- acds-10 (Acyl-CoA dehydrogenase family member 11): WBPaper00006525 | enriched, WBPaper00037950; WBPaper00050990; WBPaper00051039; 1 more
- aakg-5: WBPaper00044832
- hsp-16.2: WBPaper00001497; WBPaper00004387; WBPaper00041915 | enriched, WBPaper00026980
- decr-1.1: WBPaper00006525 | enriched, WBPaper00026980; WBPaper00029359; WBPaper00037950; 1 more
- F33H12.7: enriched, WBPaper00050990; WBPaper00061651; WBPaper00065841
- alh-13: WBPaper00006525 | enriched, WBPaper00026980; WBPaper00051039; WBPaper00061340
- mob-2: enriched, WBPaper00040985; WBPaper00051245
- catp-6: enriched, WBPaper00026980 | partial, WBPaper00053837
- znf-782: WBPaper00029055 | enriched, WBPaper00046338
- F53A9.8: WBPaper00006525 | enriched, WBPaper00028802; WBPaper00029359; WBPaper00037950; 1 more
- ent-4: enriched, WBPaper00037950; WBPaper00049334; WBPaper00050990; 1 more
- ufm-1: WBPaper00006525; WBPaper00042074
- vgln-1: enriched, WBPaper00028802; WBPaper00037950
- frm-2: WBPaper00006525 | enriched, WBPaper00026980; WBPaper00050990
- sqv-2: WBPaper00026630 | enriched, WBPaper00040985
- hpo-8: enriched, WBPaper00026980; WBPaper00028802; WBPaper00037950
- nhr-179: WBPaper00029055 | enriched, WBPaper00049334; WBPaper00050990; WBPaper00051039
- nas-11: partial, WBPaper00035910
- ges-1 (Gut esterase 1): WBPaper00002234 | enriched, WBPaper00037950; WBPaper00050990; WBPaper00051039; 1 more
- prdx-2: WBPaper00006525; WBPaper00032399; WBPaper00046411
- tps-2: WBPaper00061131 | enriched, WBPaper00026980; WBPaper00051039
- clec-5: WBPaper00006525 | enriched, WBPaper00037950; WBPaper00050990; WBPaper00051039
- ugt-47: enriched, WBPaper00026980; WBPaper00037950; WBPaper00040985; 2 more
- nud-1: WBPaper00004895 | enriched, WBPaper00026980
- acbp-5: WBPaper00038378
- mir-239.2: WBPaper00066207
- F42A8.1: WBPaper00003859
- dop-6: partial, WBPaper00060815
- egrh-1: WBPaper00037082 | enriched, WBPaper00026980
- K08D8.5: WBPaper00029438 | enriched, WBPaper00037950; WBPaper00050990; WBPaper00051039; 1 more
- lec-9: enriched, WBPaper00026980; WBPaper00037950; WBPaper00049334; 3 more
- aipr-1: WBPaper00053330 | enriched, WBPaper00050990
- spp-16 (Saposin B-type domain-containing protein): enriched, WBPaper00037950; WBPaper00049334; WBPaper00051039; 1 more
- C29F9.2: enriched, WBPaper00026980; WBPaper00037950; WBPaper00049334
- clec-31: enriched, WBPaper00037950; WBPaper00049334; WBPaper00050990; 1 more
- W07G4.5: WBPaper00042170 | enriched, WBPaper00026980; WBPaper00037950; WBPaper00040985; 2 more
- H06H21.8: enriched, WBPaper00037950; WBPaper00049334; WBPaper00050990; 2 more
- gly-12: WBPaper00003352 | enriched, WBPaper00029359
- vha-1: WBPaper00040818 | enriched, WBPaper00026980
- Y97E10AR.2: WBPaper00031003
- reps-1: WBPaper00044183
- B0336.7: WBPaper00005281 | enriched, WBPaper00026980; WBPaper00046338
- smi-1: WBPaper00028478
- tba-2: WBPaper00050344
- F22F7.2 (Saccharopine dehydrogenase NADP binding domain-containing protein): WBPaper00006525 | enriched, WBPaper00061340
- pud-1.1: WBPaper00042533 | enriched, WBPaper00051039; WBPaper00061651
- C54D10.13: enriched, WBPaper00037950; WBPaper00050990; WBPaper00051039; 2 more
- rpl-7A: WBPaper00006525 | enriched, WBPaper00026980; WBPaper00029359
- F58G6.3: enriched, WBPaper00026980; WBPaper00037950; WBPaper00049334; 2 more
- pho-9: enriched, WBPaper00040985; WBPaper00051039; WBPaper00065841
- pmp-4: WBPaper00006525; WBPaper00059252; WBPaper00066633 | enriched, WBPaper00026980; WBPaper00037950; WBPaper00049334; 1 more
- tps-1: WBPaper00041915; WBPaper00061131
- nspg-10: enriched, WBPaper00026980; WBPaper00037950; WBPaper00049334; 3 more
- osr-1: WBPaper00013472 | enriched, WBPaper00049334
- nfi-1: WBPaper00026912; WBPaper00032048 | enriched, WBPaper00046338
- F15E6.6: enriched, WBPaper00037950; WBPaper00049334; WBPaper00050990; 1 more
- let-363: WBPaper00053813
- nhr-79: WBPaper00005281; WBPaper00061653 | enriched, WBPaper00046338; WBPaper00051039
- cpr-1: WBPaper00003232 | enriched, WBPaper00026980; WBPaper00028802; WBPaper00040985; 4 more
- mtm-9: WBPaper00037794
- ins-12: enriched, WBPaper00037950; WBPaper00049334; WBPaper00050990 | partial, WBPaper00042184
- pud-2.2: WBPaper00042533 | enriched, WBPaper00026980; WBPaper00049334; WBPaper00051039
- prx-12: enriched, WBPaper00026980; WBPaper00037950; WBPaper00050990; 1 more
- die-1: WBPaper00004781
- fath-1: WBPaper00006525 | enriched, WBPaper00026980; WBPaper00029359
- C18A11.1: enriched, WBPaper00026980; WBPaper00037950; WBPaper00040985; 2 more
- vha-17: WBPaper00026591 | enriched, WBPaper00026980
- cpz-1: WBPaper00006379 | enriched, WBPaper00028802; WBPaper00037950; WBPaper00051039; 3 more
- chil-22: enriched, WBPaper00037950; WBPaper00049334; WBPaper00050990; 1 more
- cyld-1: WBPaper00044287 | enriched, WBPaper00051245 | partial, WBPaper00044287
- lin-11: WBPaper00006525; WBPaper00029055
- shw-3: WBPaper00033073
- nhr-8: WBPaper00044030 | enriched, WBPaper00026980; WBPaper00037950; WBPaper00046338; 3 more
- gst-27: enriched, WBPaper00037950; WBPaper00049334; WBPaper00050990; 2 more
- zipt-7.1 (Zinc transporter zipt-7.1): WBPaper00006525; WBPaper00025129 | enriched, WBPaper00050990
- hsp-17: enriched, WBPaper00026980; WBPaper00051039; WBPaper00051245; 1 more
- clec-63: WBPaper00003859 | enriched, WBPaper00026980; WBPaper00037950; WBPaper00040985; 3 more
- ppw-1: WBPaper00065028
- ZK742.3: enriched, WBPaper00051039; WBPaper00051245; WBPaper00061340
- cdr-1: WBPaper00005560; WBPaper00058937 | enriched, WBPaper00029359; WBPaper00037950; WBPaper00049334; 2 more
- egl-38 (Paired box protein 5 homolog): enriched, WBPaper00029359; WBPaper00050990
- vrp-1: enriched, WBPaper00037950; WBPaper00040985; WBPaper00049334; 3 more
- srlf-7: enriched, WBPaper00026980; WBPaper00037950; WBPaper00049334; 1 more
- nhr-152: WBPaper00029055 | enriched, WBPaper00046338; WBPaper00050990
- math-24: enriched, WBPaper00026980; WBPaper00037950; WBPaper00050990; 1 more
- ntr-2: WBPaper00041684
- F27D4.4: WBPaper00029055 | enriched, WBPaper00046338
- lipl-5: WBPaper00005382 | enriched, WBPaper00026980; WBPaper00037950; WBPaper00049334; 3 more
- pmk-1: WBPaper00041697 | partial, WBPaper00062454
- C49A9.5: enriched, WBPaper00026980; WBPaper00037950; WBPaper00050990; 1 more
- unc-57: WBPaper00006525; WBPaper00048469 | partial, WBPaper00006213
- pqn-21: WBPaper00042262
- clh-1 (CBS domain-containing protein): partial, WBPaper00004423
- ell-1: WBPaper00040146 | enriched, WBPaper00040985
- C17H12.8 (CUB-like domain-containing protein): enriched, WBPaper00037950; WBPaper00049334; WBPaper00050990; 3 more
- mir-80: WBPaper00032329; WBPaper00044166
- K08D8.6: enriched, WBPaper00026980; WBPaper00037950; WBPaper00040985; 3 more
- pgp-9: WBPaper00006525; WBPaper00024561 | enriched, WBPaper00029359; WBPaper00040985; WBPaper00051039
- xdh-1: WBPaper00059258 | enriched, WBPaper00037950; WBPaper00051039
- plc-1: WBPaper00024374 | partial, WBPaper00006525
- vps-33.2: WBPaper00045828; WBPaper00050040
- pud-1.2: WBPaper00042533 | enriched, WBPaper00051039
- eps-8: WBPaper00061648; WBPaper00024614; WBPaper00027626 | enriched, WBPaper00040985; WBPaper00065841
- asps-1: WBPaper00005281; WBPaper00038444
- npr-4: WBPaper00033064
- fat-4: WBPaper00044659 | enriched, WBPaper00026980; WBPaper00037950; WBPaper00051039
- ceh-57: partial, WBPaper00029055 | uncertain, WBPaper00029055
- rab-10: WBPaper00027018
- nfya-2: WBPaper00030771
- rheb-1: WBPaper00053813 | enriched, WBPaper00040985
- sdha-1: WBPaper00006525; WBPaper00059520
- adr-1: WBPaper00059585
- lon-8 (Protein lon-8): partial, WBPaper00029198
- cwn-1: WBPaper00028436
- fdr-1 (Fibrinogen C-terminal domain-containing protein): WBPaper00006525 | enriched, WBPaper00026980; WBPaper00037950; WBPaper00051039; 1 more
- F01G4.6: WBPaper00006525 | enriched, WBPaper00026980; WBPaper00029359
- sel-11: WBPaper00065116 | enriched, WBPaper00026980
- T16G1.6: WBPaper00037704 | enriched, WBPaper00037950; WBPaper00049334; WBPaper00050990; 1 more
- coq-1: WBPaper00053915 | enriched, WBPaper00026980
- chat-1: WBPaper00037899
- nhx-2 (Na(+)/H(+) exchanger protein 2): WBPaper00005281; WBPaper00005421; WBPaper00006186 | enriched, WBPaper00026980; WBPaper00037950; WBPaper00051039; 1 more
- AH9.3: enriched, WBPaper00037950; WBPaper00040985; WBPaper00051245
- mlp-1: WBPaper00006525; WBPaper00038444 | enriched, WBPaper00026980
- rpl-24: WBPaper00006525 | enriched, WBPaper00026980; WBPaper00029359
- fshr-1: WBPaper00026667; WBPaper00029084; WBPaper00065640 | enriched, WBPaper00026980; WBPaper00051039
- atg-4.1: WBPaper00006525; WBPaper00029055 | enriched, WBPaper00029359
- unc-73: WBPaper00006525; WBPaper00003027
- drag-1: WBPaper00036372
- mtch-1: enriched, WBPaper00026980 | partial, WBPaper00050696
- T03F6.3: WBPaper00006525 | enriched, WBPaper00029359; WBPaper00037950; WBPaper00061340
- Y68A4A.13: enriched, WBPaper00061651; WBPaper00065841
- D2007.1: WBPaper00036040 | enriched, WBPaper00026980; WBPaper00037950; WBPaper00051039
- T25D10.1: enriched, WBPaper00026980; WBPaper00037950; WBPaper00049334; 2 more
- msi-1: WBPaper00045009
- mcm-2: WBPaper00006525; WBPaper00005281 | enriched, WBPaper00029359
- crtc-1 (CREB-regulated transcription coactivator 1 homolog): WBPaper00038172
- ugt-29: WBPaper00049730 | enriched, WBPaper00026980; WBPaper00051039
- F54D5.3: enriched, WBPaper00026980; WBPaper00037950; WBPaper00051039; 1 more
- rpl-12: enriched, WBPaper00029359 | partial, WBPaper00006525
- irk-1: WBPaper00040701
- nhr-90: WBPaper00029055 | enriched, WBPaper00050990; WBPaper00051039
- sft-4: WBPaper00006525; WBPaper00025129; WBPaper00054186 | enriched, WBPaper00026980; WBPaper00051039
- yap-1: WBPaper00041976
- epg-8: WBPaper00037833 | enriched, WBPaper00026980
- C40H1.7: enriched, WBPaper00037950; WBPaper00040985; WBPaper00049334; 2 more
- Y105C5B.9: enriched, WBPaper00037950; WBPaper00050990; WBPaper00061340
- spp-2: enriched, WBPaper00026980; WBPaper00037950; WBPaper00049334; 3 more
- nnt-1: WBPaper00006525; WBPaper00005552; WBPaper00041915
- rege-1: WBPaper00006525; WBPaper00050279
- T05E7.1: enriched, WBPaper00037950; WBPaper00040985; WBPaper00049334; 2 more
- H20E11.3: enriched, WBPaper00026980; WBPaper00037950; WBPaper00049334; 2 more
- acox-1.6: WBPaper00006525 | enriched, WBPaper00029359; WBPaper00037950; WBPaper00049334; 1 more
- iglr-2: WBPaper00060786
- C10G8.8: WBPaper00006525 | enriched, WBPaper00029359; WBPaper00040985; WBPaper00049334; 1 more
- hda-5: enriched, WBPaper00049334; WBPaper00051039; WBPaper00051245
- cdd-1: WBPaper00005385 | enriched, WBPaper00026980; WBPaper00037950; WBPaper00049334; 1 more
- C03D6.1: WBPaper00044831 | enriched, WBPaper00026980; WBPaper00037950
- mdt-15: WBPaper00006525 | enriched, WBPaper00029359 | partial, WBPaper00027365
- atg-16.1: WBPaper00006525; WBPaper00044410 | enriched, WBPaper00050990
- fat-5 (Delta(9)-fatty-acid desaturase fat-5): WBPaper00027749; WBPaper00029195; WBPaper00053474 | enriched, WBPaper00040985; WBPaper00049334; WBPaper00051039
- F22H10.2: enriched, WBPaper00026980; WBPaper00049334; WBPaper00050990; 1 more
- snx-1: WBPaper00006525; WBPaper00035216; WBPaper00035888 | enriched, WBPaper00026980
- plc-3: WBPaper00026831
- pdk-1: WBPaper00003568; WBPaper00049199 | enriched, WBPaper00026980
- cebp-1: WBPaper00050514 | partial, WBPaper00029055
- Y66D12A.13: enriched, WBPaper00037950; WBPaper00049334; WBPaper00050990; 1 more
- sams-5: WBPaper00006525 | enriched, WBPaper00037950; WBPaper00061340
- F09F7.5: enriched, WBPaper00026980; WBPaper00051039; WBPaper00051245
- slcf-1: WBPaper00037741 | enriched, WBPaper00037950; WBPaper00050990; WBPaper00051039
- nhr-232: enriched, WBPaper00037950; WBPaper00046338; WBPaper00051039; 1 more
- cpi-2: WBPaper00027761 | enriched, WBPaper00026980
- sex-1 (Steroid hormone receptor family member cnr14): enriched, WBPaper00046338 | partial, WBPaper00029055
- rips-1: WBPaper00026629; WBPaper00064568 | enriched, WBPaper00026980; WBPaper00037950; WBPaper00051039; 1 more
- sptf-2: WBPaper00029055 | enriched, WBPaper00037950; WBPaper00040985; WBPaper00051039; 1 more
- Y51F10.7: enriched, WBPaper00037950; WBPaper00040985; WBPaper00049334; 3 more
- cdc-42: WBPaper00041028 | enriched, WBPaper00026980
- ncam-1: WBPaper00033047 | enriched, WBPaper00037950
- spp-9: WBPaper00060063
- utx-1: WBPaper00039978
- cid-1: WBPaper00027660 | enriched, WBPaper00050990
- ogt-1: WBPaper00046045
- ckb-2: WBPaper00006525; WBPaper00031857
- icd-1: WBPaper00006037 | enriched, WBPaper00026980
- pal-1 (Homeobox protein pal-1): partial, WBPaper00004499
- clec-66: WBPaper00003859 | enriched, WBPaper00037950; WBPaper00049334; WBPaper00050990; 1 more
- apy-1 (Apyrase apy-1): enriched, WBPaper00026980; WBPaper00037950; WBPaper00051039; 1 more
- nphp-1: enriched, WBPaper00029359; WBPaper00049334
- ceh-13: WBPaper00002941
- F21G4.1 (Solute carrier organic anion transporter family member): WBPaper00006525 | enriched, WBPaper00026980; WBPaper00040985; WBPaper00050990; 2 more
- tax-6: WBPaper00006525; WBPaper00030894 | enriched, WBPaper00051039
- C34H4.2: enriched, WBPaper00026980; WBPaper00037950; WBPaper00050990; 2 more
- mrp-5: WBPaper00005281; WBPaper00024561; WBPaper00045300 | enriched, WBPaper00028802; WBPaper00051039

Identifier: WBbt:0005772
Parent terms: is a organ; part of digestive tract; part of alimentary system
Child terms with annotated genes: intestinal lumen (1); intestinal cell (612); intestinal muscle (930)
